# presubiculum

Organism: Mus musculus (genes given as human orthologs)
Source: Harmonizome dataset Allen Brain Atlas Adult Mouse Brain Tissue Gene Expression Profiles
Set type: tissue
Association: gene-tissue associations by differential expression of gene across tissues
Measurement: gene expression by in situ hybridization

A modified six-layered cortex between the subiculum and the main part of the parahippocampal gyrus. (Uber Anatomy Ontology, UBERON_0001953)

High expression (264):
DSC3, DEPDC1B, FAM13C, ST3GAL1, CDH20, ZFP90, RPH3AL, PXMP2, DPPA2, SAMD7, RXFP1, TRPV6, COBLL1, ZBTB16, NKAP, LYST, ATP10B, PIGW, NLRP6, PCDHB12, TMEM255B, ACOT1, ROGDI, SFRP5, PODNL1,
GRP, AP3B2, NR3C2, NCALD, TRIB2, UBXN2B, DOK5, TOP2B, SBF1, HNRNPK, RGS18, TENT4A, NRP1, CDRT4, CPS1, TMEM200A, ZNF593, BRD9, CEMIP, C9orf43, RSPO2, SINHCAF, GLIS3, LCT, PRLHR,
WFDC8, EFNA1, TASOR, GTF2H4, CEL, RPL22, CCL4, ABCA8, SLC26A4, IL1RAPL2, GPR161, ARX, DDX3Y, CD6, KHDRBS2, CRYZL1, RIPPLY2, STAG1, GOSR1, GPD2, SSMEM1, HEBP1, KHDRBS3, PCDHA13, NXPH3,
PGGT1B, RTF2, EPHA5, PPP1R3B, CD300LF, PXDN, DHTKD1, PINX1, EFNB1, LLPH, OR6A2, TCF4, CHRNA5, CDC25B, PRG2, LOC102723545, RHBDD3, LHX2, NUP62, SOBP, CARS1, ACTRT2, COX4I2, ARHGEF7, TMEM44,
ARL11, MAP2K4, PSMC3, GMPR2, ANKRD17, CD44, GINS3, DSG2, TERF2, CDH9, KIF23, UNCX, AMDHD1, NTNG2, TIPE3, HCAR1, RRAS2, SPTBN4, MYADM, MRPL55, PPP4R3B, LRRC56, ZC3H14, XPOT, LOXL4,
CADM1, NEUROD6, OR11L1, EIF4E3, RNF207, RSL24D1, CPT1C, NPL, PDE4A, ENOPH1, TCEAL5, TLE4, NUDCD3, ZFP64, KAT14, LPCAT3, MRPL57, HSD17B6, ATP12A, KCNG3, TENM4, CD8A, SPNS2, OSBPL11, P2RY6,
SLC8A1, SPATA19, VIP, KLF5, YKT6, RETREG3, DGLUCY, RAB28, HP1BP3, ZNF560, FIZ1, PRKRIP1, NSD1, SGCD, TRMT9B, FLJ22184, PABPC5, KCTD2, SORBS1, SLC30A2, IFT38, CHL1, ONECUT2, VKORC1L1, MDP1,
TMEM100, ALOX12B, MAMSTR, FYCO1, ZP2, STK38, SYNJ1, TMEFF1, IREB2, CYP2F1, GXYLT2, TNRC6C, IGSF6, DNM1L, EXD2, IPMK, FHIP1A, ESPNL, ADGRA2, KIAA1217, KNSTRN, CHRD, POU5F2, PLCH1, ADGRA3,
NOAZFP, PAF1, DLG1, CTSG, RBM6, CSPG5, SHPRH, RAG1, C12orf57, CIP2A, C1orf56, MZB1, NSG2, PTPRU, CDK14, EFCAB6, RLF, GAPDHS, ZNF729, IRX6, NDEL1, ANKRD65, POU5F1, SPATC1, NEK8,
SIKE1, PTH1R, GCM2, COX20, ZNF317, EDAR, SLC8B1, SALL1, HS6ST3, EIF3G, PGM2, SLC25A44, PTPRK, HTR1A, MCM6, TNPO3, OAF, DBNDD2, TEX13A, TGIF2LX, ARHGEF16, GMNC, TPK1, GNPDA1, DDX25,
SATB1, MSR1, ASH1L, PRDM5, SYT1, ILF2, SLC35F1, ALK, RAB8B, SPIB, SERPINI1, GTF2F1, PABPN1L, PBX2

Low expression (320):
CDR2, UPK3B, H1-3, OR2B11, BMX, MESD, ZBTB7C, RRAD, PLB1, DCLRE1B, SCN10A, RHOC, ANKFN1, PGPEP1L, ADAM11, TIGD4, TAS2R16, EFHC2, MRGPRX2, BCL2, CFAP161, NOXRED1, UBE2T, LIPT2, TSSK4,
NLRP9, RAB37, ORAI1, GPX2, UBE2O, CLDN12, SLC25A34, HGS, FAM170B, PRKCH, C16orf54, TXNDC8, OTOP3, WDFY4, GTPBP10, RASSF6, CCL11, NHLRC2, CDKL4, MRPL19, TBC1D10C, DCSTAMP, METRN, CASP8, LRRC71,
LIN54, PSMG2, ART3, TRIM26, NRIP2, ENPP4, TMEM260, DCK, RASSF4, MYH10, LOC100132146, RAG2, C1orf210, SLC5A12, ZNF503, PDE8A, ANO10, ACACB, MUSK, HAUS4, PPP1R3F, FGGY, NFATC1, PIERCE1, LRRC27,
TBX2, TANGO6, DDX11, JAK3, CABP2, IL22RA1, SLC25A25, TRIP11, TMED6, DHRS13, YTHDC1, HMGCLL1, ADAMTS18, TSLIG1, KRT18, POLD4, OC90, MBIP, TJP3, PLBD2, BATF, ALOX5, TCF15, BPNT2, CPSF2,
PPM1N, NANOS1, ISL2, USP27X, SH2B2, RCC2, FCAMR, UFSP1, CHODL, ABCA7, TIMM23, HAPLN2, CYTH2, ADHFE1, KLHDC8B, RGS9BP, FAM78B, HPSE2, ZDHHC12, PTGDR2, ITGAM, C14orf119, ZBTB7B, IRAK3, SLX4IP,
RAD51B, PLIN3, PRSS57, MCM9, PKN2, SPAG7, CIB1, GUCD1, DPY19L2, ACTL6A, PDZD7, FRS3, CEBPG, LOC101929469, DERL3, AKR1B10, CYB5D1, GTF2IRD1, HARS2, LRP2BP, ITGAV, SPTSSA, LMOD2, ACTR5, ERP27,
PAPPA2, CCDC47, STAG2, PRPS1L1, SOX15, DNAI7, CFAP54, NUDT7, MAPK12, TEAD4, ZNF444, LRCH1, MAB21L2, RLBP1, CLCA2, PLAAT1, HACD1, CDIN1, NODAL, PCYOX1L, AVIL, CREBZF, TMEM196, GHDC, STK32A,
PJVK, FAM81B, SLC17A2, SNUPN, TMC4, FTMT, TIFA, IFNK, RELB, MYRF, EVA1A, KLK6, MEIOB, IQCJ, LILRB4, LIPH, CHST7, WDPCP, FANCD2OS, THUMPD2, DNM2, CTNNAL1, SLC15A5, DYDC2, RNF152,
PYROXD2, C1orf174, TBX21, RIOX1, MRPL41, CDKAL1, TMEM67, PRDX5, MMP15, ELF2, PPP2R2C, DNMBP, KCTD20, CST8, PPP4R1, LETM2, SLC7A10, PIK3C2A, NAA80, PCSK6, MMP1, SLC35E4, SPATA20, SHROOM4, PIGV,
CD5L, TCAF2, TBK1, TMEM250, CDKL1, MMP7, TMEM45A, GPN3, TASP1, PSMB10, APOL6, TBXA2R, ARRDC5, NFATC2, PM20D2, ZCRB1, UPK1B, OSTC, BICRA, CXCL3, ANTKMT, PBK, PRKCA, ZNF462, PIK3R4,
KLHL1, SOX5, UTS2, DRC7, E4F1, TTC34, SLC20A2, MTOR, LBX1, PRPSAP2, GPR75, ACER3, KCNH2, MRGPRG, PHACTR3, PRDM4, PIGB, MCPH1, NSUN4, CCR6, MYOM3, AP1AR, RADX, VWA8, GFER,
AICDA, PENK, GNL3L, B4GALNT2, ZC2HC1B, TBC1D23, TM2D2, AATF, ASB10, COX19, BCL2L13, KCNRG, FANCI, HCAR2, RDH14, HADHA, CRPPA, NAP1L4, ZFHX4, KNOP1, GKAP1, KATNBL1, PPP4C, HOXB6, CCDC185,
IL15RA, OASL, CER1, LSM3, DNAH14, PRDX4, PBX1, RIIAD1, QTGAL, SMIM5, FBXW2, RTL8B, EPHX3, FMNL3, MBD4, IL4I1, TLL2, SLC22A24, RAB13, DNAJC25
